death-inducing signaling complex
Homo sapiens, Enrichr library Jensen COMPARTMENTS

Set type: proteins located in a subcellular compartment
Resource: http://compartments.jensenlab.org/

Genes (9):
CASP10, CASP3, CASP8, CFLAR, FADD, FAF1, FAS, RIPK1, TRADD
